Organism: Danio rerio
Source: FishEnrichr library GO Biological Process 2018
Set type: genes annotated to a Gene Ontology biological process

Genes (19):
calca, calcrla, clcn2c, enpp1, entpd5a, si:cabz01090193, si:cabz01102082, slc12a1, slc12a10, slc12a2, slc12a3, slc12a4, slc12a5b, slc12a7a, slc12a7b, slc12a8, slc12a9, tfap2b, zgc:153039

Gene list: monovalent inorganic anion homeostasis (GO:0055083)
